PD226017
Homo sapiens, Probes & Drugs

Targets (8):
- CTDSP1 (CTD small phosphatase 1): biochemical pActivity 5.1
- DUSP3 (dual specificity phosphatase 3): biochemical pActivity 5.55
- KMT2A (lysine methyltransferase 2A): biochemical pActivity 7.2
- MEN1 (menin 1): biochemical pActivity 7.2
- POLB (DNA polymerase beta): biochemical pActivity 5.05
- PSMD14 (proteasome 26S subunit, non-ATPase 14): biochemical pActivity 4.64
- PTPN11 (protein tyrosine phosphatase non-receptor type 11): biochemical pActivity 5.3
- PTPN5 (protein tyrosine phosphatase non-receptor type 5): biochemical pActivity 4.78
